pneumonic tularemia
Homo sapiens, Rat Genome Database disease ontology annotations

A tularemia that is located in lungs. The bacteria are transmitted by breathing dusts or aerosols containing the organisms. The infection has symptom cough, has symptom chest has symptom pain, and has symptom difficulty breathing.

Identifier: DOID:2122
Synonyms: bronchopneumonic tularemia; pneumonic tularaemia; pulmonary tularemia
Parent terms: is a tularemia; is a Bacterial Lung Diseases
Evidence codes: ISO sequence orthology

Genes annotated directly (1):
- IDO1 (indoleamine 2,3-dioxygenase 1): ISO PMID:20385761
